Anonychia-onychodystrophy with hypoplasia or absence of distal phalanges
Homo sapiens, Enrichr library Rare Diseases AutoRIF Gene Lists

Set type: genes associated with a disease
Resource: https://amp.pharm.mssm.edu/geneshot/

Genes (40):
ARHGAP31, ASAH1, BAMBI, CBFB, CD4, CHAT, DLL4, DOCK6, DUSP1, EOGT, FGF8, FGFR4, GDF5, HOXD13, IHH, JAG1, KCNJ2, KY, LIPI, MMP14, MMP2, MSX2, NOG, NOTCH1, PALM,
POLE, RBPJ, ROR2, RUNX1, RUNX2, SALL4, SHH, SOX10, SOX9, SP8, TBX5, TFAP2A, TFAP2C, TNF, WNT7A
